# oaz2

Organism: Homo sapiens
Source: Harmonizome dataset GeneRIF Biological Term Annotations
Set type: biological term
Association: gene-biological term associations from literature-supported statements describing functions of genes
Measurement: association by literature curation

ornithine decarboxylase antizyme 2. The protein encoded by this gene belongs to the ornithine decarboxylase antizyme family, which plays a role in cell growth and proliferation by regulating intracellular polyamines. Expression of antizymes requires +1 ribosomal frameshifting, which is enhanced by high levels of polyamines. Antizymes in turn bind to and inhibit ornithine decarboxylase (ODC), the key enzyme in polyamine biosynthesis; thus, completing the auto-regulatory circuit. This gene encodes antizyme 2, the second member of the antizyme family. Like antizyme 1, antizyme 2 has broad tissue distribution, inhibits ODC activity and polyamine uptake, and stimulates ODC degradation in vivo; however, it fails to promote ODC degradation in vitro. Antizyme 2 is expressed at lower levels than antizyme 1, but is evolutionary more conserved, suggesting it likely has an important biological role. Studies also show different subcellular localization of antizymes 1 and 2, indicating specific function for each antizyme in discrete compartments of the cell. Alternatively spliced transcript variants have been found for this gene. [provided by RefSeq, Dec 2014] (NCBI Entrez Gene Database, 4947)

Genes (3):
OAZ2, ODC1, MYCN
